Gene set: ESR1_T47D_hg19_2
Species: Homo sapiens
Database: Harmonizome dataset ENCODE Transcription Factor Binding Site Profiles
Set type: transcription factor binding site profile
Association: gene-transcription factor binding site profile associations by binding of transcription factor near transcription start site of gene in cell line
Measurement: transcription factor DNA-binding by ChIP-seq

Genes (281):
MIR2117, MIR4469, PATJ, ANXA9, ESRP2, ZNF185, VIPR1, LOC100131496, KDM4B, CRKL, FOXN1, SLC9A8, ECI1, RARA, VWA3B, TXNRD1, NECAB3, RERG, SLC25A30, MIR4715, TANK, BLVRB, DECR1, FMN1, MIR3155B,
PPM1M, MIDEAS, CLDN25, MIR4729, LRRC31, GCOM1, FUNDC1, BCAS1, ZNF485, KRTAP3-1, MB, DSTN, TFAP2C, PLAC1, GAS5, ME3, SEMA3C, SERPINA1, MAT1A, CCDC88C, NEAT1, PHF13, KEAP1, PAXX, BFSP1,
MIR4505, HOXC10, NIT1, TPRG1, LY6E, PIP, GUCA2B, USP31, VWA2, MYB, LMCD1, HMGA1P7, AKNA, MINDY1, FREM2, CFAP206, LATS1, SLC25A24, GREB1, SGK3, CFAP45, STC2, SLFN5, LOC100506023, INPP5A,
CST6, RPS6KL1, TPM3, MCF2L-AS1, NDC1, AGR3, SLC25A36, RAB5C, TUBB2B, SNORD76, ARL3, TPCN1, IKBKG, RNF223, STXBP2, CDS1, LMX1B, DOK7, KCNQ5, BCL3, B3GNT6, RALGPS2, MIR3614, ORMDL3, DRC10,
OLIG1, CTSD, ABCA3, DSN1, LOC100128361, PLEKHH1, SNORD74, ZNF346, TFF1, ZSWIM6, TYW2, RAB40C, ITGB2, JUND, ENTPD3-AS1, SYT8, SLC45A4, CD82, ZNF552, LDB1, URB1-DT, EDN1, HSPB1, ATP10A, CCL28,
UBE2I, TPD52L2, DCAF10, MIR3936HG, ARRB1, PGCKA1, NPR3, ZBTB37, MS4A8, BRI3BP, PRUNE1, LINC00862, MIR3155A, MICOS10, ATP13A2, MIR4725, GAMT, OLR1, PGLYRP2, FKBP4, EGOT, GSN, MYOF, RBL2, MS4A7,
CCNP, MIR567, KRT18, MANEAL, ABHD16B, TIPARP, EBAG9, ANKRD40, MGP, PHACTR1, RAD23B, C9orf152, HSPB8, MIR190B, MCF2L, FOXK1, MIR554, CLPSL2, ZFYVE28, PDCD6IP, BTBD18, MYZAP, NBN, SERPINA6, ANXA6,
DIAPH3, C5AR2, MIR326, WDR26, CLASP2, FBP1, MICOS10-NBL1, LHX4, DNAJC5B, ZG16B, PFDN2, TIPARP-AS1, DSCAM-AS1, HUWE1, SLC4A7, NUDT16L2P, URB1, ZNF669, MOB2, PIGP, KLK13, CYFIP2, PLCE1, KRT4, APOA1,
MIR3622A, CYP1B1, MIR4530, SNORD75, ABCC11, TPD52L1, LINC01555, CAP2, MALAT1, LY6E-DT, MIR4429, ADAMTS8, UBP1, LOC100130264, PRDX6, ADAMTSL5, GAA, LYRM1, MIR4654, MIR3622B, CASP7, KCTD11, AMOTL2, RASEF, KCNK6,
MIR365B, ARHGEF38, ABCA17P, UBE2R2, ADCY10, PA2G4P4, KRTAP4-8, MIR4698, TNFSF15, TTC39C, PDZK1, TJP1, MIR3188, C1QTNF6, CUEDC1, KLF9, PLA1A, HSD17B1, CHPT1, DCUN1D3, CLPSL1, MIR4472-2, NUDT14, SFXN2, TTC3,
MAP6D1, ACBD5, CEP135, VPS26C, SSTR2, RCOR3, MIR4633, MIR196A2, PPM1J, PDCL3, MS4A15, CCN5, WWP1, CA12, TPBG, KRT13, EHD1, SLC25A42, IL20, ANKRD2, SPTBN4, NDST1, MED13L, SLC22A5, MIR3193,
SNORA11B, FBXL3, STARD8, PXMP4, ARHGAP35, MIR548J
